Gene set: interleukin-5 receptor complex
Species: Homo sapiens
Database: Enrichr library Jensen COMPARTMENTS
Set type: proteins located in a subcellular compartment
Resource: http://compartments.jensenlab.org/

Genes (30):
- AICDA (activation induced cytidine deaminase)
- BTK (Bruton tyrosine kinase)
- CD4 (CD4 molecule)
- CD69 (CD69 molecule)
- CD7 (CD7 molecule)
- CSF2 (colony stimulating factor 2)
- CSF2RA (colony stimulating factor 2 receptor subunit alpha)
- DGAT2L6 (diacylglycerol O-acyltransferase 2 like 6)
- FCAR (Fc alpha receptor)
- FIP1L1 (factor interacting with PAPOLA and CPSF1)
- FUT8 (fucosyltransferase 8)
- GNGT1 (G protein subunit gamma transducin 1)
- GTF2I (general transcription factor IIi)
- IL3 (interleukin 3)
- IL3RA (interleukin 3 receptor subunit alpha)
- IL5 (interleukin 5)
- IL5RA (interleukin 5 receptor subunit alpha)
- JAK1 (Janus kinase 1)
- JAK2 (Janus kinase 2)
- JAK3 (Janus kinase 3)
- LARS1 (leucyl-tRNA synthetase 1)
- OSMR (oncostatin M receptor)
- PTPN6 (protein tyrosine phosphatase non-receptor type 6)
- SMARCB1 (SWI/SNF related BAF chromatin remodeling complex subunit B1)
- STAT1 (signal transducer and activator of transcription 1)
- STAT5A (signal transducer and activator of transcription 5A)
- STAT5B (signal transducer and activator of transcription 5B)
- TMEM102 (transmembrane protein 102)
- TNFRSF13B (TNF receptor superfamily member 13B)
- TYK2 (tyrosine kinase 2)
